N-acetyllactosaminide beta-1,6-N-acetylglucosaminyltransferase activity
Sus scrofa, Gene Ontology annotations

Catalysis of the reaction: a beta-D-galactosyl-1,4-N-acetyl-beta-D-glucosaminyl derivative + UDP-N-acetyl-alpha-D-glucosamine = an N-acetyl-beta-D-glucosaminyl-1,6-beta-D-galactosyl-1,4-N-acetyl-beta-D-glucosaminyl derivative + UDP + H+.

Identifier: GO:0008109
Parent terms: is a acetylglucosaminyltransferase activity
Aspect: molecular function
Evidence codes: IEA electronic annotation

Genes annotated directly (2):
- GCNT3 (glucosaminyl (N-acetyl) transferase 3, mucin type): enables, IEA
- LOC100152566 (N-acetyllactosaminide beta-1,6-N-acetylglucosaminyl-transferase): enables, IEA
